Nonepileptic Seizures
Homo sapiens, Harmonizome dataset DisGeNET Gene-Phenotype Associations

Link: https://www.disgenet.org/browser/0/1/0/C3495874
Set type: phenotype
Association: gene-phenotype associations curated from genetic association studies
Measurement: genetic association by data aggregation from genome-wide association and other genetic association studies

Genes (102):
ABAT, ABCB1, ABCC2, ACAT1, ACHE, ADCYAP1, ADORA2A, ADRA1B, AGT, ALAD, ALPL, APEX1, APOE, ATP7A, BCHE, BDNF, CAT, CCK, CDKL5, CHAT, CHRM1, CHRNA3, CHRNA4, CHRNA5, CHRNA7,
CHRNB4, CLU, CNNM2, CNR1, CRH, CYP11A1, DRD1, DRD2, DRD3, FAAH, FGF2, FOS, FOXG1, GABRA5, GAD2, GAMT, GHRL, GNB3, GRIK1, HCN1, HTR1A, HTR1B, IDH2, IFNB1, IL1B,
IL6, IMPA1, INS, KCNA2, KCNJ11, KCNQ2, LEP, LETM1, MECP2, MIB1, MPDZ, MT3, NGF, NGFR, NOS1, NOS2, NPY, NRP2, OPRK1, OPRM1, OXT, PAM, PDYN, PIGM, PLPPR1,
PNKP, POLG, POMC, PRKCD, PTGS2, PVALB, RBFOX1, REST, SIGMAR1, SLC12A5, SLC17A7, SLC1A1, SLC2A1, SLC30A1, SLC6A1, SLC6A2, SLC8A1, SLC8A3, SOD2, SST, SSTR2, SYN2, TBCD, TCF4, TRH,
TSC1, TSC2
